Organism: Homo sapiens
Source: Orphanet rare diseases and associated genes

Associated genes (1):
- INPP5E (inositol polyphosphate-5-phosphatase E): disease-causing germline mutation(s), PMID:19668215

Disease: MORM syndrome
A rare genetic syndromic intellectual disability characterized by language delay and mild to moderate intellectual disability associated with truncal obesity, congenital nonprogressive retinal dystrophy with poor night vision and reduced visual acuity, and micropenis in males. Cataracts may occur in the second or third decade of life.
Identifier: ORPHA:75858
Parent terms: is a Syndromic obesity; is a Rare syndromic intellectual disability without multiple congenital anomalies/dysmorphic syndrome; is a Rare disorder with progressive generalized retinal disorder as a major feature; is a Retinal ciliopathy
